erythrokeratodermia variabilis et progressiva 4
Homo sapiens, Rat Genome Database disease ontology annotations

An erythrokeratodermia variabilis that is characterized by severe lesions of thick scaly skin on the face and genitals, as well as thickened, red, and scaly skin on the hands and feet and that has material basis in compound heterozygous mutation in the KDSR gene on chromosome 18q21.

Identifier: DOID:0080250
Synonyms: EKVP4
Parent terms: is a erythrokeratodermia variabilis; is a autosomal recessive disease
Evidence codes: IAGP association of genotype and phenotype

Genes annotated directly (1):
- KDSR (3-ketodihydrosphingosine reductase): IAGP from ClinVar; IAGP from OMIM; IAGP from ClinVar PMID:25741868
